Organism: Homo sapiens
Source: Enrichr library ARCHS4 TFs Coexp
Set type: genes whose expression correlates most with the named gene across public RNA-seq samples
Resource: http://amp.pharm.mssm.edu/archs4

Genes (299):
ABCC6P1, AC005682.6, AC009022.1, AC012512.1, AC026248.1, AC078899.3, AC133551.1, AC226119.4, ACTL8, AKAP8, AL022067.1, ALG1L15P, ALOXE3, ALPG, AMD1, ARB2BP, ARGFX, ARL4D, ATG14, ATG5, ATP1B3P1, ATP5PBP7, AURKC, BECN2, BIK,
BRDT, BZW1P2, C1DP2, CCDC178, CCNA1, CCNB1, CCNE1, CCNQ, CCNYL1, CDK7, CDKN2AIP, CDR2, CENPA, CEP85L, CFAP58, CLP1, CNTF, COX4I2, CPEB1, CSAG4, CT47A11, CTB-25J19.1, CTCF, CTD-2262B20.1, CUL2,
CXorf49, CXorf49B, DBR1, DCLRE1B, DCP1A, DDI2, DLEU7, DMRTB1, DNAJC15, DPPA2, DPPA3, DPPA3P2, DPPA5, DPRX, DPRXP3, DUSP12, DUXA, DUXB, EEF1GP7, EIF1AD, EIF3F, EIF4A3, EIF4E1B, EIF5, ELOBP2,
EOLA2, ESS2, EXOSC3, FAM151A, FAM162B, FAM53C, FAM90A17, FBXL12, FBXO5, FOXR1, FRAT2, FUT4, GATA6, GDF9, GGACT, GINS3, GIP, GPATCH3, GTF2A1L, GTF2A2, GTF2F2, H1-7, H1-8, HDGFL1, HHLA2,
HNRNPAB, HNRNPCL1, HNRNPCL2, HNRNPCL4, HSF2BP, HYLS1, IL17B, IL17D, KHDC1, KHDC1L, KHDC1P1, KHDC3L, KLF17, KLF5, KLHL11, KRT18P61, LYPD4, MAGEA12, MAGEA2, MAGEA6, MAJIN, MAPRE1, MARK2P9, MBD3L2, MBD3L3,
MED19, MED26, MED6, MFAP1, MFSD2A, MKRN4P, MKRN6P, MSRA, MT-ND1, NAA11, NANOGNB, NFATC2IP, NGDN, NIP7, NOC2LP1, NOC2LP2, NOL9, NPM2, NRBF2, NUFIP1, OOEP, OOSP2, OR2W6P, OR51B5, OR8G3,
OR8G5, OVOL2, PABPN1L, PARL, PCDHB19P, PDCL3, PDE8B, PKD1L3, POTEM, PRAMEF1, PRAMEF11, PRAMEF12, PRAMEF14, PRAMEF15, PRAMEF17, PRAMEF18, PRAMEF19, PRAMEF20, PRAMEF22, PRAMEF25, PRAMEF26, PRAMEF27, PRAMEF4, PRAMEF5, PRAMEF6,
PRAMEF8, PRAMEF9, PRSS58, PTGR3, RBMY1A1, RERGL, RFK, RFPL1, RFPL2, RFPL4A, RFPL4AL1, RFPL4B, RHEBL1, RNF4, RP1-131F15.2, RP11-1217F2.22, RP11-20I20.1, RP11-257K9.8, RP11-265D19.6, RP11-29H23.6, RP11-341D18.2, RP11-347H15.5, RP11-402P6.15, RP11-409C19.2, RP11-432M8.17,
RP11-544M22.13, RP11-554D14.4, RP11-561N12.2, RP11-810P12.1, RP11-88I21.1, RP3-342P20.2, RP3-454G6.2, RP5-928E24.4, RPL10L, RPS13, RPSAP3, RSPH10B, SCO1, SERTAD1, SERTAD3, SESN2, SHQ1, SIAH1, SLC35E4, SLC6A5, SLCO1B7, SNAI1, SNAI1P1, SNAPC2, SNUPN,
SOX15, SPATA2, SPESP1, SPMAP2, SPMIP9, SSX2, SSX2B, SSX4, SSX4B, SSX6P, STK32B, TAF5, TAFA3, TAS1R1, TBPL1, TCF24, TENT4B, TEX19, TGS1, THAP11, TIMM8A, TIPIN, TMEM92, TOPAZ1, TOPORS,
TOR1B, TOX2, TP53TG3B, TP53TG3C, TP53TG3F, TPRX1, TPRX2, TPTE, TRIM43, TRIM43B, TRIM49, TRIM51BP, TRIM53AP, TRIM60, TRIM61, TRIM75, TTC9C, U91328.2, UBE2C, UQCC4, USP7, VN2R19P, WDR47, YPEL2, YRDC,
YY1, ZAR1, ZIM3, ZNF280A, ZNF296, ZNF394, ZNF479, ZNF534, ZNF597, ZNF668, ZNF679, ZNF689, ZNF705A, ZNF705D, ZNF705G, ZNF716, ZNF723, ZNF728, ZNF735, ZNF830, ZP4, ZSCAN4, ZSCAN5B, ZSCAN5C

Gene set: LEUTX human tf ARCHS4 coexpression
